positive regulation of astrocyte differentiation
Rattus norvegicus, Gene Ontology annotations

Any process that activates or increases the frequency, rate or extent of astrocyte differentiation.

Identifier: GO:0048711
Synonyms: up regulation of astrocyte differentiation; up-regulation of astrocyte differentiation; upregulation of astrocyte differentiation
Parent terms: is a positive regulation of glial cell differentiation; is a regulation of astrocyte differentiation
Regulates: positively regulates astrocyte differentiation
Child terms with annotated genes: positive regulation of astrocyte activation (3)
Aspect: biological process
Evidence codes: IDA direct assay; IEA electronic annotation; IMP mutant phenotype; ISO sequence orthology; ISS sequence or structural similarity

Genes annotated directly (9):
- Il1b (interleukin 1 beta): involved in, IDA PMID:22270046
- Bin1 (bridging integrator 1): involved in, ISS; IEA; ISO
- Notch1 (notch receptor 1): involved in, ISS; IEA; ISO
- Serpine2 (serpin family E member 2): involved in, ISO
- Prpf19 (pre-mRNA processing factor 19): acts upstream of or within, ISO | involved in, IMP PMID:23769735; IEA
- Mag (myelin-associated glycoprotein): involved in, IDA PMID:19349915
- Clcf1 (cardiotrophin-like cytokine factor 1): involved in, ISO
- Actr3 (actin related protein 3): involved in, IMP PMID:23843614
- Hes1 (hes family bHLH transcription factor 1): involved in, ISS; IEA; ISO

Genes annotated directly: acts upstream of or within, ISO (4):
Bmp2, Id2, Il6st, Lif

Further genes annotated to more specific terms (3):
Clec16a, Ttbk1, Csf1r
